Organism: Homo sapiens
Source: Harmonizome dataset HMDB Metabolites of Enzymes
Set type: metabolite
Association: protein-metabolite associations by manual literature curation
Measurement: association by literature curation

Genes (9):
- SLC22A6 (solute carrier family 22 member 6)
- CYP2D6 (cytochrome P450 family 2 subfamily D member 6 (gene/pseudogene))
- DCK (deoxycytidine kinase)
- CYP3A4 (cytochrome P450 family 3 subfamily A member 4)
- CYP3A43 (cytochrome P450 family 3 subfamily A member 43)
- SLC22A7 (solute carrier family 22 member 7)
- CYP2C9 (cytochrome P450 family 2 subfamily C member 9)
- CYP3A5 (cytochrome P450 family 3 subfamily A member 5)
- CYP3A7 (cytochrome P450 family 3 subfamily A member 7)

Gene list: Zalcitabine
Link: http://www.hmdb.ca/metabolites/HMDB15078
